Gene set: LINC02840
Species: Homo sapiens
Database: Enrichr library lncHUB lncRNA Co-Expression
Set type: genes whose expression correlates most with the named gene across public RNA-seq samples
Resource: https://amp.pharm.mssm.edu/lnchub/

Genes (100):
PAGE5 SPATA31D1 OR8A1 TEX54 GOLGA8F XAGE5 FAM133A DEFB118 RHOXF2B TMEM271 EXD1 PROP1 SSX2B GTSF1 PCDHB1 TUBA3C CT47A4 NFILZ VCX2 OR10K1 SLC35G4 SLC35G3 OR2B3 DEFB105A CT55
IL23R GLT6D1 RFPL4B GOLGA6A CBLL2 GOLGA6L2 GOLGA8G SSX2 DAOA GSTT4 KRTAP20-4 PAGE2 SLC35G5 CSAG1 CT47A11 PPP4R3C CRX SAGE1 COX7B2 NTMT2 SEC14L3 OR9Q1 SKIDA1 OR6S1 CST8
KIR3DX1 GAGE2A MAGEA6 SSX5 TAAR5 MAGEA12 CATSPER4 CT47A12 MAGEA3 LRRC69 SLCO6A1 PAGE2B OR5AP2 ASB18 NCR1 CT47A9 UBE3D DEPDC4 OR5W2 CYLC2 PRSS37 DKKL1 SSX1 RHOXF2 SSX7
DEFB133 GAGE1 CTAG2 FAM221B GAGE12B MIP SLC19A4P CT47A3 VCX CT47A10 VCX3B TPTE TMEM225 OR5A1 GOLGA6D TRIM75 OR4K2 GOLGA6B SHOX NAA11 SSX3 GOLGA6C LYPD4 GJD4 SPATA3
